# Mycosis fungoides

Organism: Homo sapiens
Source: Enrichr library Rare Diseases GeneRIF Gene Lists
Set type: genes associated with a disease
Resource: https://www.ncbi.nlm.nih.gov/gene/about-generif

Genes (156):
AHI1, AIF1, AKT1, ALK, ATR, BCL11B, BCL2, BCL3, BCL7A, CBL, CCL1, CCL11, CCL17, CCL26, CCL27, CCND1, CCR10, CCR3, CCR4, CCR7, CD160, CD164, CD3G, CDKN1C, CDKN2A,
CDKN2B, CDO1, CHEK1, CLU, CTLA4, CXCR3, DEFB1, DEFB103B, DEFB4A, DIABLO, DICER1, DNM3, DPP4, FABP5, FAS, FCRL3, FGL2, FLT4, FOXP3, FRS2, FSCN1, GCNT1, GNLY, GZMM, HIF1A,
HLA-C, HLA-DPB1, ICAM3, IFNA2, IFNG, IKZF2, IL10, IL15, IL16, IL17A, IL17F, IL21, IL23A, IL2RA, IL31, IL31RA, IL32, IL9, IRF4, ITGAE, JAK3, JUN, JUNB, KIR3DL2, KPNA2,
KRAS, LTA, MAF, MCM3, MCM7, MIR122, MIR126, MIR155, MIR17, MIR181A1, MIR18A, MIR200C, MIR21, MIR210, MIR214, MIR22, MIR223, MIR29A, MIR342, MIR34A, MIR93, MLH1, MMP9, MS4A1, NAV3,
NCR1, NGF, NOD2, NOTCH1, NRAS, PDCD1, PECAM1, PGF, PLA2G4D, PLCG1, PLS3, POSTN, PTEN, PTPN11, PTPN6, PTPRG, RB1, RHOF, S100A7, S100A8, SATB1, SELPLG, SOD2, STAT1, STAT3,
STAT4, STAT5A, TAC1, TACR1, TERT, TGFB1, THBS4, TIGIT, TLR2, TLR4, TLR9, TNF, TNFAIP3, TNFRSF1B, TNFRSF8, TOX, TP53, TP63, TRA, TRB, TRG, TSLP, TTR, TWIST1, USP2,
VDR, VEGFA, VEGFC, WT1, ZAP70, ZBTB16
